Organism: Pseudomonas aeruginosa PAO1
Source: Gene Ontology annotations
Aspect: biological process
Evidence codes: IDA direct assay; IEA electronic annotation

Genes annotated directly (2):
- cmk (cytidylate kinase): involved in, IEA
- ndk (nucleoside diphosphate kinase): involved in, IDA PMID:8809750

Further genes annotated to more specific terms (18):
- carA (carbamoyl phosphate synthase small subunit)
- carB (carbamoyl phosphate synthase large subunit)
- dut (deoxyuridine 5'-triphosphate nucleotidohydrolase)
- PA0401 (dihydroorotase)
- PA0935 (nucleoside triphosphate pyrophosphohydrolase)
- PA2268 (hypothetical protein)
- PA3480 (deoxycytidine triphosphate deaminase)
- pyrB (aspartate carbamoyltransferase)
- pyrC (dihydroorotase)
- pyrD (dihydroorotate dehydrogenase)
- pyrE (orotate phosphoribosyltransferase)
- pyrF (orotidine 5'-phosphate decarboxylase)
- pyrG (CTP synthetase)
- pyrH (uridylate kinase)
- pyrQ (dihydroorotase)
- thyA (thymidylate synthase)
- tmk (thymidylate kinase)
- upp (uracil phosphoribosyltransferase)

GO term: pyrimidine nucleotide metabolic process
The chemical reactions and pathways involving a pyrimidine nucleotide, a compound consisting of nucleoside (a pyrimidine base linked to a deoxyribose or ribose sugar) esterified with a phosphate group at either the 3' or 5'-hydroxyl group of the sugar.
Identifier: GO:0006220
Synonyms: pyrimidine nucleotide metabolism
Parent terms: is a nucleotide metabolic process; is a pyrimidine-containing compound metabolic process
Child terms with annotated genes: pyrimidine nucleotide biosynthetic process (18); pyrimidine nucleotide catabolic process (2); pyrimidine ribonucleotide metabolic process (13); pyrimidine deoxyribonucleotide metabolic process (5)
